Organism: Mus musculus
Source: miEAA, miRTarBase mature

microRNAs (4):
mmu-miR-882, mmu-miR-3473a, mmu-miR-185-5p, mmu-miR-324-3p

microRNA set: Cd200
